cytosolic ciliogenesis
Canis lupus familiaris, Gene Ontology annotations

The process in which an axoneme is exposed entirely or partially to the cytoplasm or by which the cytoplasmic portion is assembled or extended. Cytosolic ciliogenesis can occur following compartmentalized ciliogenesis, in which the cilium is formed within a compartment separated from the cytoplasm.

Identifier: GO:0061824
Parent terms: is a cilium assembly
Aspect: biological process
Evidence codes: IBA biological aspect of ancestor; IEA electronic annotation

Genes annotated directly (2):
- KIAA0753 (KIAA0753): involved in, IEA
- WDR44 (WD repeat domain 44): involved in, IBA; IEA
